# smooth muscle contraction

Organism: Xenopus laevis
Source: Gene Ontology annotations
Aspect: biological process
Evidence codes: IEA electronic annotation

A process in which force is generated within smooth muscle tissue, resulting in a change in muscle geometry. Force generation involves a chemo-mechanical energy conversion step that is carried out by the actin/myosin complex activity, which generates force through ATP hydrolysis. Smooth muscle differs from striated muscle in the much higher actin/myosin ratio, the absence of conspicuous sarcomeres and the ability to contract to a much smaller fraction of its resting length.

Genes annotated directly: acts upstream of or within, IEA (9):
- bdkrb2.L (bradykinin receptor B2 L homeolog)
- bdkrb2.S (bradykinin receptor B2 S homeolog)
- htr1d.S (5-hydroxytryptamine (serotonin) receptor 1D, G protein-coupled S homeolog)
- htr2b.L (5-hydroxytryptamine (serotonin) receptor 2B, G protein-coupled L homeolog)
- htr7.L (5-hydroxytryptamine (serotonin) receptor 7, adenylate cyclase-coupled.L)
- htr7l.L (5-hydroxytryptamine (serotonin) receptor 7, adenylate cyclase-coupled like L homeolog)
- htr7l.S (5-hydroxytryptamine (serotonin) receptor 7, adenylate cyclase-coupled like S homeolog)
- rock2.L (Rho-associated, coiled-coil containing protein kinase 2 L homeolog)
- rock2.S (Rho-associated, coiled-coil containing protein kinase 2 S homeolog)

Further genes annotated to more specific terms (5):
sulf2.S sulf1.L gdnf.L sulf2.L sulf1.S

Identifier: GO:0006939
Synonyms: visceral muscle contraction
Parent terms: is a muscle contraction
Child terms with annotated genes: phasic smooth muscle contraction (1); gastro-intestinal system smooth muscle contraction (4)
